Organism: Xenopus tropicalis
Source: Gene Ontology annotations
Aspect: cellular component
Evidence codes: IBA biological aspect of ancestor

Genes annotated directly (1):
- selenos (selenoprotein S): part of, IBA

GO term: Derlin-1-VIMP complex
A protein complex containing, in mammals, Derlin-1 and VCP-interacting membrane protein (VIMP). The complex links the p97/VCP-containing ATPase complex with Derlin-1 during translocation of protein substrates from the endoplasmic reticulum to the cytosol for degradation by the cytosolic proteasome.
Identifier: GO:0036502
Synonyms: Derlin-1/VIMP complex
Parent terms: is a membrane protein complex; is a endoplasmic reticulum protein-containing complex; part of endoplasmic reticulum membrane
